# Round face

Organism: Homo sapiens
Source: Enrichr library DisGeNET
Set type: genes associated with a disease
Resource: https://www.disgenet.org

Genes (65):
- LMNA (lamin A/C)
- TAFAZZIN (tafazzin, phospholipid-lysophospholipid transacylase)
- HOXD13 (homeobox D13)
- EZH2 (enhancer of zeste 2 polycomb repressive complex 2 subunit)
- FBN1 (fibrillin 1)
- P3H1 (prolyl 3-hydroxylase 1)
- CC2D2A (coiled-coil and C2 domain containing 2A)
- AFF4 (ALF transcription elongation factor 4)
- GNAS (GNAS complex locus)
- COL6A2 (collagen type VI alpha 2 chain)
- COL11A1 (collagen type XI alpha 1 chain)
- SIM1 (SIM bHLH transcription factor 1)
- XYLT1 (xylosyltransferase 1)
- MED13L (mediator complex subunit 13L)
- GNAI3 (G protein subunit alpha i3)
- SPECC1L (sperm antigen with calponin homology and coiled-coil domains 1 like)
- ADAMTSL2 (ADAMTS like 2)
- PTEN (phosphatase and tensin homolog)
- B3GLCT (beta 3-glucosyltransferase)
- ECEL1 (endothelin converting enzyme like 1)
- CENPE (centromere protein E)
- LTBP3 (latent transforming growth factor beta binding protein 3)
- CACNA1C (calcium voltage-gated channel subunit alpha1 C)
- CDH23 (cadherin related 23)
- FGD1 (FYVE, RhoGEF and PH domain containing 1)
- ARMC5 (armadillo repeat containing 5)
- ANKRD11 (ankyrin repeat domain 11)
- CRTAP (cartilage associated protein)
- HDAC4 (histone deacetylase 4)
- DNMT3A (DNA methyltransferase 3 alpha)
- PEX2 (peroxisomal biogenesis factor 2)
- COL11A2 (collagen type XI alpha 2 chain)
- FIBP (FGF1 intracellular binding protein)
- PEX6 (peroxisomal biogenesis factor 6)
- PDE4D (phosphodiesterase 4D)
- CANT1 (calcium activated nucleotidase 1)
- EIF2S3 (eukaryotic translation initiation factor 2 subunit gamma)
- DIS3L2 (DIS3 like 3'-5' exoribonuclease 2)
- ZBTB24 (zinc finger and BTB domain containing 24)
- NSD1 (nuclear receptor binding SET domain protein 1)
- ITGA3 (integrin subunit alpha 3)
- CTNND2 (catenin delta 2)
- TECPR2 (tectonin beta-propeller repeat containing 2)
- PEX1 (peroxisomal biogenesis factor 1)
- BRPF1 (bromodomain and PHD finger containing 1)
- COL6A3 (collagen type VI alpha 3 chain)
- SEMA5A (semaphorin 5A)
- ZBTB18 (zinc finger and BTB domain containing 18)
- PDE11A (phosphodiesterase 11A)
- AKT1 (AKT serine/threonine kinase 1)
- PRKAR1A (protein kinase cAMP-dependent type I regulatory subunit alpha)
- COL2A1 (collagen type II alpha 1 chain)
- SUZ12 (SUZ12 polycomb repressive complex 2 subunit)
- SH3BP2 (SH3 domain binding protein 2)
- EED (embryonic ectoderm development)
- RPGRIP1L (RPGRIP1 like)
- TMEM67 (transmembrane protein 67)
- STX16 (syntaxin 16)
- COL6A1 (collagen type VI alpha 1 chain)
- NRAS (NRAS proto-oncogene, GTPase)
- PAM16 (presequence translocase associated motor 16)
- NEXMIF (neurite extension and migration factor)
- PLCB4 (phospholipase C beta 4)
- TRAPPC9 (trafficking protein particle complex subunit 9)
- USP8 (ubiquitin specific peptidase 8)
